Organism: Mus musculus
Source: Mouse Genome Informatics, Mammalian Phenotype annotations of single-gene genotypes

Genes whose perturbation gives this phenotype (14):
- Adipoq (adiponectin, C1Q and collagen domain containing): Adipoq<tm1Pesch>/Adipoq<tm1Pesch> PMID:24531262
- Arrdc3 (arrestin domain containing 3): Arrdc3<Gt(CSE151)Byg>/Arrdc3<Gt(CSE151)Byg> PMID:21982743
- Cidea (cell death-inducing DNA fragmentation factor, alpha subunit-like effector A): Cidea<tm1Pli>/Cidea<tm1Pli> PMID:12910269
- Etfbkmt (electron transfer flavoprotein beta subunit lysine methyltransferase): Etfbkmt<em1Yshk>/Etfbkmt<em1Yshk> PMID:29352221
- G0s2 (G0/G1 switch gene 2): G0s2<tm1(KOMP)Vlcg>/G0s2<tm1(KOMP)Vlcg> PMID:24556704; G0s2<tm1Jgte>/G0s2<tm1Jgte> PMID:25381555
- Igf2bp2 (insulin-like growth factor 2 mRNA binding protein 2): Igf2bp2<tm1Mini>/Igf2bp2<tm1Mini> PMID:25863250
- Kit (Kit proto-oncogene receptor tyrosine kinase): Kit<W-sh>/Kit<W-sh> PMID:30563839
- Lrp6 (low density lipoprotein receptor-related protein 6): Lrp6<Gt(LST067)Byg>/Lrp6<+> PMID:22232553
- Nr1d1 (nuclear receptor subfamily 1, group D, member 1): Nr1d1<tm1Ven>/Nr1d1<tm1Ven> PMID:24162845
- Plin3 (perilipin 3): Plin3<tm1.1Jbki>/Plin3<tm1.1Jbki> PMID:29440067
- Pnrc2 (proline-rich nuclear receptor coactivator 2): Pnrc2<tm1Shch>/Pnrc2<tm1Shch> PMID:17971453
- Rab44 (RAB44, member RAS oncogene family): Rab44<em1Rbrc>/Rab44<em1Rbrc> PMID:32238914
- Timp3 (tissue inhibitor of metalloproteinase 3): Timp3<tm1Osya>/Timp3<tm1Osya> PMID:24736588
- Trpv1 (transient receptor potential cation channel, subfamily V, member 1): Trpv1<tm1Jul>/Trpv1<tm1Jul> PMID:18503767

Phenotype: decreased susceptibility to induced hypothermia
smaller than expected drop in body temperature in response to treatment (cold-exposure, dietary restriction, ethanol treatment, etc..) designed to induce hypothermia
Identifier: MP:0020523
Synonyms: resistance to induced hypothermia
Parent terms: is a abnormal adaptive thermogenesis
